Progressive choreoathetosis
Homo sapiens, Human Phenotype Ontology gene annotations

Identifier: HP:0007326
Parent terms: is a Choreoathetosis

Genes with this phenotype in their diseases (1):
- VPS13A (vacuolar protein sorting 13 homolog A): VPS13A-related neurodegenerative disease (OMIM:200150)
